Organism: Homo sapiens
Source: Harmonizome
Anatomical structure and cell type biomarker annotations from the HuBMAP ASCT+B tables

## Brain_CT2_MGE 245
Genes: FBN2, NPY

## Brain_CT2_MGE 260
Genes: CTXND1, IQGAP2, TAFA4

## Brain_CT2_Inh L1-6 LAMP5 AARD
Genes: FBXL7, FREM1, KIT, PRELID2

## Small intestine_CT1_Interstitial cells of Cajal
Genes: CD34, KIT

## Lymph node_CT1_Marginal Reticular Cell
Genes: CXCL13, ENPP2, PECAM1, TNFSF11

## Brain_CT2_DLIT 150
Genes: HPSE2, POSTN, THEMIS

## Knee_CT2_Fibrocartilage Chondrocyte 1
Genes: COL1A2, COL3A1, MSMP

## Brain_CT2_Inh L2-5 VIP BSPRY
Genes: PDE3A, ST18

## Brain_CT2_Splat 414
Genes: OTP, SIM1

## Kidney_CT1_Proximal Tubule Epithelial Cell Segment 2
Genes: ACSM2A, SLC13A3, SLC22A6, SLC22A8, SLC34A1, SLC5A11

## Brain_CT2_Splat 390
Genes: NRXN3, POU6F2, ZIC1

## Brain_CT2_Splat 355
Genes: GATA3, TRHDE

## Brain_CT2_Exc L3 RORB OTOGL
Genes: COL22A1

## Brain_CT2_CGE 284
Genes: CCN2, CXCL14, PCDH18

## Large intestine_CT1_mast cell
Genes: KIT, MCPH1

## Brain_CT2_Inh L2-5 VIP SOX11
Genes: ADAMTSL1, HTR2C, THSD7B

## Brain_CT2_Midi 440
Genes: MYO3B

## Palatine tonsil_CT1_plasma cell
Genes: CD27, PECAM1, SDC1

## Brain_CT2_Exc L5 FEZF2 PKD2L1
Genes: VGLL3

## Brain_CT2_Midi 435
Genes: LTBP1, NPSR1, TRPC7

## Fallopian tube_CT1_dendritic cell
Genes: ITGAX, LYZ

## Large intestine_CT1_T killer
Genes: CD4, CD8A, FOXP3

## Brain_CT2_MSN 218
Genes: DRD3, MME

## Peripheral nervous system_CT4_geniculate ganglion SPARCL1 neuron
Genes: SPARCL1

## Brain_CT2_Splat 346
Genes: ITGA11, LMX1B

## Brain_CT2_Exc L5 FEZF2 NREP-AS1
Genes: ADAMTS12, CD36

## Brain_CT2_MGE 257
Genes: MEPE

## Large intestine_CT1_regulatory CD4+ T cell
Genes: CD4, FOXP3, ISG20

## Brain_CT2_MGE 240
Genes: FBN2, SYT10, TAFA4

## Brain_CT2_Exc L3-5 FEZF2 LINC01107
Genes: BTNL9, EDNRB


Collection: HuBMAP ASCT+B Annotations
